# GOMF_ATP_ADP_ANTIPORTER_ACTIVITY

Organism: Mus musculus
Source: MSigDB 2026.2.Mm, GO molecular function

ATP:ADP antiporter activity

Members (5):
Slc25a42 Slc25a31 Slc35b1 Slc25a4 Slc25a5

Exact source: GO:0005471
